Organism: Macaca mulatta
Source: Gene Ontology annotations
Aspect: biological process
Evidence codes: IEA electronic annotation

Genes annotated directly (1):
- HNF4A (hepatocyte nuclear factor 4 alpha): involved in, IEA

GO term: positive regulation of ornithine catabolic process
Any process that activates or increases the frequency, rate or extent of ornithine catabolic process.
Identifier: GO:1903268
Synonyms: positive regulation of ornithine breakdown; positive regulation of ornithine catabolism; positive regulation of ornithine degradation; up regulation of ornithine breakdown; up regulation of ornithine catabolic process; up regulation of ornithine catabolism
Parent terms: is a positive regulation of catabolic process; is a positive regulation of amino acid metabolic process; is a positive regulation of small molecule metabolic process; is a regulation of ornithine catabolic process
Regulates: positively regulates L-ornithine catabolic process
